Organism: Homo sapiens
Source: miEAA, GO Annotations indirect mature

microRNAs (70):
- hsa-miR-4454
- hsa-miR-106b-5p
- hsa-miR-7153-3p
- hsa-miR-6131
- hsa-miR-5590-3p
- hsa-miR-4755-3p
- hsa-miR-371a-5p
- hsa-miR-3659
- hsa-miR-3691-3p
- hsa-miR-140-3p
- hsa-miR-4796-3p
- hsa-miR-519b-3p
- hsa-miR-526b-3p
- hsa-miR-4293
- hsa-miR-6843-3p
- hsa-miR-649
- hsa-miR-519a-3p
- hsa-miR-6767-3p
- hsa-miR-4701-5p
- hsa-miR-142-5p
- hsa-miR-574-5p
- hsa-miR-95-5p
- hsa-miR-3663-5p
- hsa-miR-1228-3p
- hsa-miR-4325
- hsa-miR-373-5p
- hsa-miR-6501-3p
- hsa-miR-548ah-5p
- hsa-miR-3609
- hsa-miR-7703
- hsa-miR-588
- hsa-miR-20b-5p
- hsa-miR-6848-3p
- hsa-miR-17-5p
- hsa-miR-3613-3p
- hsa-miR-4716-5p
- hsa-miR-6790-5p
- hsa-miR-20a-5p
- hsa-miR-6821-3p
- hsa-miR-378a-5p
- hsa-miR-4781-3p
- hsa-miR-7977
- hsa-miR-615-3p
- hsa-miR-3187-3p
- hsa-miR-519d-3p
- hsa-miR-4668-3p
- hsa-miR-93-5p
- hsa-miR-4658
- hsa-miR-371b-5p
- hsa-miR-4418
- hsa-miR-767-5p
- hsa-miR-7156-3p
- hsa-miR-3174
- hsa-miR-519c-3p
- hsa-miR-4435
- hsa-miR-1184
- hsa-miR-5186
- hsa-miR-342-3p
- hsa-miR-548s
- hsa-miR-26b-5p
- hsa-miR-509-3-5p
- hsa-miR-6721-5p
- hsa-miR-383-3p
- hsa-miR-6790-3p
- hsa-miR-197-3p
- hsa-miR-509-5p
- hsa-miR-616-5p
- hsa-miR-106a-5p
- hsa-miR-138-2-3p
- hsa-miR-372-5p

microRNA set: regulation of receptor-mediated endocytosis (GO:0048259)
